Gene list: LU-65
Species: Homo sapiens
Database: Harmonizome dataset COSMIC Cell Line Gene Mutation Profiles
Description: A immortal human cell line cell that has the characteristics: Human lung carcinoma cell line. TKG0442(Deposited from Tohoku Univ.). (Cell Line Ontology, CLO_0050059)
Set type: cell line
Association: gene-cell line associations by mutation of gene in cell line
Measurement: gene mutation by data aggregation

Genes (593):
ABCF2, ABHD12, ABLIM3, ACAD10, ACAN, ACLY, ACSF3, ACSM2B, ACTG1, ACTN3, ADAMTS13, ADAMTS17, ADAMTS19, ADAMTSL4, ADCY1, ADCY5, ADCY7, ADGRB1, ADGRE3, ADGRF4, ADRA2B, AEN, AFAP1L1, AFAP1L2, AFG1L,
AFG2B, AGAP3, AGGF1, AGPAT5, AGRN, AHCTF1, AHNAK2, AIFM3, AJAP1, AKAP6, ALMS1, AMER2, AMPH, ANGEL2, ANKRD26, ANKRD30A, ANKRD36C, ANKS1B, ANLN, AOX1, APBB2, APOB, ARFIP2, ARHGAP21, ARHGAP26,
ARHGAP33, ARID2, ASNSD1, ATAD3A, ATAT1, ATF1, ATL2, ATM, ATOSB, ATP11B, ATP9B, ATR, AVPR1B, B4GALNT3, BBOX1, BCL10, BCLAF1, BIN1, BMP3, BRPF3, BUD23, C6, CA4, CACNA1E, CACNA1H,
CADPS2, CAGE1, CAP2, CCDC17, CCDC42, CCDC57, CCDC74A, CCDC80, CCDC88A, CCDC89, CCL7, CD101, CDC14A, CDC26, CDH12, CDHR2, CDK14, CDK5RAP2, CDKN2A, CEMIP, CENPO, CEP76, CEP85L, CEP89, CER1,
CFAP70, CGA, CGAS, CGB7, CGN, CGNL1, CHD1L, CHRM4, CHRNA6, CHRNA7, CIDEC, CKM, CLASP2, CLCN6, CLDN10, CLEC12B, CLSPN, CMYA5, CNGB1, CNOT1, CNR1, CNTNAP5, CNTRL, COG8, COL13A1,
COL1A2, COL4A5, COL5A1, COX15, CPAP, CPM, CREBBP, CSH1, CSMD1, CTNNA2, CUEDC2, CYLD, CYP8B1, DAGLA, DBNL, DCAF12L1, DCAF5, DCLK3, DDHD2, DEFB116, DENND4A, DENND6B, DET1, DGKH, DIS3L2,
DLX5, DMD, DMGDH, DMP1, DNA2, DNAAF4, DNAH1, DNAH10, DNAH3, DNAH8, DNAH9, DNAJC5B, DNAJC7, DNTT, DOCK7, DOK3, DOK5, DPP4, DSP, DTWD2, DUSP22, DVL3, ECM1, ECPAS, EEF1A1,
EEIG1, EIF4G3, ELOA2, ELOA3P, EMILIN3, ENPP1, ENTPD3, EPB41, EPHB4, EPHB6, EPX, ERAL1, ESM1, ESRRB, EXOC4, EYS, F2RL1, FAM124B, FAM135A, FAM174A, FAT3, FBN1, FBXL7, FBXO31, FCGBP,
FCRL4, FGR, FLG, FLG2, FLNC, FLRT1, FLRT2, FMN1, FMNL2, FOXC2, FREM2, FRMD4A, FRMPD2, FRRS1, FSTL5, GAA, GABRA2, GABRA5, GABRB3, GABRG3, GAGE10, GALNT5, GARRE1, GATA4, GBP7,
GGT1, GHDC, GIMAP4, GLS, GLYCTK, GOLGA8G, GPATCH1, GPI, GPNMB, GPR179, GPX7, GPX8, GREB1, GRK5, GRM2, GSDMA, GTF2IRD1, GUCY1A2, HACL1, HBS1L, HCRTR1, HECW2, HGFAC, HHIPL2, HINFP,
HMGB1P10, HMMR, HNRNPK, HNRNPUL1, HOXB2, HRNR, HS3ST2, HSD17B7, HSPG2, HYDIN, HYI, IGF2R, IGSF3, INCA1, ING4, INHA, INO80C, IPO8, IRAK2, IRX1, ITGA11, ITM2C, KCNK16, KDM5B, KIF18A,
KIF19, KIF1A, KIR2DL4, KIT, KLHDC4, KLHL13, KLHL20, KLHL40, KMT2C, KRAS, KREMEN1, KRTAP10-7, LBR, LDLRAD3, LGR5, LHX4, LIFR, LMF1, LPCAT2, LPIN2, LRP2, LRRC14, LTC4S, LTO1, LY6G5C,
MAGEA10, MAK, MAP2, MAP3K2, MARCHF7, MATN2, MCF2, MCF2L2, MCM6, MED4, METTL4, MFSD2B, MGAM, MGAT5, MICAL1, MKI67, MKRN2, MMP25, MOGAT3, MRPS14, MSH2, MSH6, MTCH1, MTMR14, MUC12,
MUC16, MUC17, MUC4, MVP, MYH2, MYH8, MYOM1, MYOM3, MZT2B, NALCN, NAV2, NDUFA9, NEK10, NEK5, NEU1, NF1, NFE2L3, NHSL1, NLGN1, NLRP12, NLRP13, NLRP6, NMUR2, NOS3, NOTCH2,
NOTCH2NLA, NPHS1, NR6A1, NSD1, NUDT22, NUMB, NWD1, OBSCN, ODF2L, OR2A12, OR2F1, OR2H1, OR2W3, OR51G1, OR52L1, OR6C3, OR6K2, OR8B2, P3H3, PAH, PARP12, PASK, PATJ, PCDH15, PCDHB5,
PCDHGA1, PCDHGA12, PCDHGA3, PCMTD1, PCNX2, PDHX, PDZRN3, PHLPP1, PIGO, PIK3AP1, PIWIL1, PKD1, PKD1L1, PKHD1, PLCL1, PLG, PLK2, PLXNA1, PLXND1, PMEL, POFUT1, POLE, POU2F1, PPFIBP1, PPIF,
PPL, PPM1J, PPP1R9A, PRAG1, PRAMEF11, PRDM16, PRG4, PRMT1, PROX1, PRR12, PRR16, PRRC2B, PRSS2, PRSS50, PRSS58, PRX, PSD4, PSG9, PTBP1, PTPN21, PTPN22, PTPRC, PTPRD, PTPRK, PTPRN2,
PZP, RAB27B, RAB38, RAB4A, RADIL, RAP1GDS1, RAPGEF5, RARB, RB1, RBM15, RBM20, RETREG1, RETSAT, REV3L, RFC2, RFX4, RGMA, RGR, RGS11, RGS9, RHBDF1, RHOBTB3, RIMBP2, RNF207, ROS1,
RSPH10B, RSPH10B2, RUNX1T1, RUSC2, SARDH, SASS6, SBNO1, SBNO2, SDCCAG8, SDK2, SEC16A, SELENBP1, SEMA5B, SERGEF, SERPINA2, SEZ6, SGO1, SIGLEC11, SIK3, SIMC1, SIN3B, SLC11A1, SLC12A7, SLC19A2, SLC2A10,
SLC34A2, SLC38A8, SLC6A3, SLC8A2, SLC9C2, SLF2, SLITRK6, SMARCA5, SMOC1, SNAP47, SNAPC4, SNRPN, SOX30, SPANXN4, SPATA13, SPEN, SPG11, SPTBN1, SRP72, ST8SIA4, STAG2, STAT5B, STK11, STYXL2, SUCNR1,
SUFU, SUN5, SUPT6H, SYNE1, SYNPO2, TAAR8, TAF1C, TANC1, TBC1D21, TCF25, TCHH, TEAD3, TECPR1, TENM4, TEP1, TET1, TEX264, THSD7A, TIAM1, TIAM2, TIGD7, TJP1, TMC2, TMC4, TMED2,
TMEM106C, TMEM130, TMEM139, TMEM171, TMEM198, TMEM218, TMPRSS3, TMTC3, TNS1, TOR1AIP1, TP53, TP53BP1, TP53BP2, TPT1, TRIM16, TRIM26, TRIM35, TRIML1, TRIP13, TRIP4, TRMT10A, TRPC7, TTN, TUBA3E, TYW1,
UBAC2, UBAP2, UBR2, UBXN1, UCHL5, ULK4, UNC13B, UNC13C, UNC5D, URGCP, USP33, USP50, UTRN, UTS2B, VCAN, VEPH1, VPS11, WDR90, WHRN, WNK2, XIRP1, XIRP2, XPO5, XYLT1, YBX3,
YTHDF1, YWHAB, ZFHX4, ZFP69, ZNF175, ZNF217, ZNF417, ZNF44, ZNF527, ZNF541, ZNF549, ZNF678, ZNF775, ZSCAN18, ZSCAN22, ZSCAN5B, ZXDB, ZYG11A
